GO term: axon guidance receptor activity
Species: Macaca mulatta
Database: Gene Ontology annotations
Description: Combining with an extracellular messenger and transmitting the signal from one side of the membrane to the other to results in a change in cellular activity involved in axon guidance.
Identifier: GO:0008046
Synonyms: receptor activity involved in axon guidance
Parent terms: is a transmembrane signaling receptor activity
Aspect: molecular function
Evidence codes: IBA biological aspect of ancestor; IEA electronic annotation

Genes annotated directly (1):
- ROBO1 (roundabout guidance receptor 1): enables, IEA; IBA

Genes annotated directly: enables, IEA (5):
EPHA7, EPHB1, EPHB2, EPHB3, GFRA3

Genes annotated directly: enables, IBA (4):
- PTK7 (protein tyrosine kinase 7 (inactive))
- NCAM1 (neural cell adhesion molecule 1)
- ROBO2 (roundabout guidance receptor 2)
- ROBO3 (roundabout guidance receptor 3)
